Organism: Rattus norvegicus
Source: Rat Genome Database disease ontology annotations
Evidence codes: IMP mutant phenotype

Genes annotated directly (1):
- Dpyd (dihydropyrimidine dehydrogenase): treatment, IMP PMID:8138551

Disease: Sarcoma, Yoshida
An experimental sarcoma of rats.
Identifier: DOID:9004278
Synonyms: Reticulum Cell Like Sarcoma, Yoshida
Parent terms: is a Experimental Sarcoma
